# positive regulation of cAMP/PKA signal transduction

Organism: Homo sapiens
Source: Harmonizome dataset GO Biological Process Annotations 2025
Set type: biological process
Association: gene-biological process associations from curated gene annotations
Measurement: association by literature curation

Genes (8):
S100A9, MC1R, IAPP, ADIPOQ, APP, RAMP3, ADRB2, CALCR

Link: http://amigo.geneontology.org/amigo/term/GO:0141163
